TG(18:4(6Z,9Z,12Z,15Z)/20:3(5Z,8Z,11Z)/20:5(5Z,8Z,11Z,14Z,17Z))
Homo sapiens, Harmonizome dataset HMDB Metabolites of Enzymes

Link: http://www.hmdb.ca/metabolites/HMDB55431
Set type: metabolite
Association: protein-metabolite associations by manual literature curation
Measurement: association by literature curation

Genes (34):
- PNPLA4 (patatin like domain 4, phospholipase and triacylglycerol lipase)
- PNLIP (pancreatic lipase)
- CETP (cholesteryl ester transfer protein)
- DGAT2 (diacylglycerol O-acyltransferase 2)
- APOA5 (apolipoprotein A5)
- SLC27A1 (solute carrier family 27 member 1)
- CEL (carboxyl ester lipase)
- MOGAT1 (monoacylglycerol O-acyltransferase 1)
- APOE (apolipoprotein E)
- LIPF (lipase F, gastric type)
- APOB (apolipoprotein B)
- CPT1A (carnitine palmitoyltransferase 1A)
- PNLIPRP1 (pancreatic lipase related protein 1)
- P4HB (prolyl 4-hydroxylase subunit beta)
- MOGAT2 (monoacylglycerol O-acyltransferase 2)
- CES1 (carboxylesterase 1)
- LIPA (lipase A, lysosomal acid type)
- MTTP (microsomal triglyceride transfer protein)
- MGLL (monoglyceride lipase)
- CD36 (CD36 molecule (CD36 blood group))
- DGAT1 (diacylglycerol O-acyltransferase 1)
- LIPC (lipase C, hepatic type)
- MOGAT3 (monoacylglycerol O-acyltransferase 3)
- LIPG (lipase G, endothelial type)
- LPL (lipoprotein lipase)
- PNLIPRP2 (pancreatic lipase related protein 2 (gene/pseudogene))
- PNPLA3 (patatin like domain 3, 1-acylglycerol-3-phosphate O-acyltransferase)
- APOA4 (apolipoprotein A4)
- APOC3 (apolipoprotein C3)
- APOA1 (apolipoprotein A1)
- LIPE (lipase E, hormone sensitive type)
- CPT1B (carnitine palmitoyltransferase 1B)
- PLB1 (phospholipase B1)
- CPT2 (carnitine palmitoyltransferase 2)
